mmu-miR-669c
Mus musculus, Enrichr library TargetScan microRNA 2017

Set type: predicted targets of a microRNA
Resource: http://www.targetscan.org/

Genes (1186):
KRTAP9-9 Dclk1 Zdhhc15 Pcdh15 Ube3a Lman1 Rps6kb1 PCDHGB3 Zfp24 Ptcd1 Htt Nr4a3 Srpk1 Strn Acad8 Rab6a Trp53inp2 Xrra1 Zfp354a Slco2a1 Selenok Clu Nr3c1 Peak1 C6ORF120
Rsrc1 Pcdhgb4 Ptpra Mctp2 Slc35d2 Asb14 Kpna1 Asxl2 Aebp2 Slamf6 Slc25a53 Pura Atp6v1g1 Rnf43 Nf2 ZSCAN31 Plagl1 Etaa1 Lmcd1 Abi2 Mcfd2 Abcd3 Cggbp1 Slc44a5 Gphn
Tnip3 Ca12 Rab31 Vcpkmt Exoc5 Atp5if1 Heatr1 Rrm2b Trim9 Pcdhgb7 Gad2 Qser1 Ptger3 Xxylt1 Wdr41 Dennd4c Eif5a2 Fgf14 Fbn1 Kcnh1 Pex13 Wee2 C2ORF88 Bag5 Pcdhga8
Septin12 Setd5 Hgf Trps1 Smarcc1 Septin3 Rfwd3 Phip Prpf40a Pcf11 Slc38a4 Neurod4 Ctnnd2 Ppp1r12b Rubcn Scml1 Myadm Cacul1 Kctd20 Pdgfd Mif4gd Neurod6 Chuk Sort1 Ntrk2
Cdh10 Becn1 Cep85l C1galt1 Tmcc3 Phc3 Pou2f2 Prkaa1 Crim1 Flt1 Pcdh11x Wdhd1 Stk17b Smad1 Slc25a27 Sema6d Cnga3 KIF4A Rassf1 Wdr7 Fyttd1 Sec14l5 Tmprss11d Cd93 SLC35E2B
Helz Rhob Htr1f Lnpk Eaf1 Pcdhga1 Bltp3a C15ORF39 Epha5 D130043K22Rik Ankrd50 Ston1 Kdm5c Pcdhgb2 Triqk Scrn1 Sptlc3 Slc1a7 KIAA0825 Cd200 Kmt2c Clasp1 Parva Pfkfb3 Slitrk4
Efr3b KIAA1211 Lgi2 Drc8 Ctdspl Slc16a7 KRTAP13-2 Riox2 Ankfy1 Ctps1 Wscd1 Arhgap21 ZNF192P1 Casp2 Asph Homer1 Ip6k3 Stbd1 Kcnma1 Sh3d19 Klhl5 Gucy1a1 Atp11c Dmac1 Sorbs1
Hdac4 Lcor Il1r1 Ago3 Dnm3 Gabrb2 Crebrf Setbp1 Hic2 Matn3 Col11a1 Trpa1 C18ORF54 Pcdhga3 Itga1 Tcl1 Mims1 Erbb4 Dph7 Senp1 Abhd4 Fgl2 Lta Rps5 Adamts6
Rnf11 Glt8d2 Rgs6 Etv6 Ssh2 Manea Mtfmt Trerf1 Heca Rab11a B3galnt2 Map7d3 Plpp3 Syncrip Hoxb9 Arl3 Mtbp SNHG28 Gnrhr Fnta Ddx1 Tgfbr1 Gask1b Tyr H3f3a
Cdk17 Slc46a2 Ube2d3 Stard13 Trim13 Rundc3b Dhfr Tbx4 Asf1a Pabir3 Col1a2 Usp9x Ddx21 Ldlrad4 Dynap Wasl Ccdc141 C2cd3 Mprip Ldah Ctso Luzp1 Tnfaip3 Xpo4 Arpc5l
Gtf2b Lgr6 Rgs20 Klf12 Akap5 Foxl1 Ghsr Rpl15 Sdhc Pcdh1 Vcf1 Sh3pxd2a Ttn Zfp770 Smchd1 Fbxl20 Kpna4 Klf3 Rhoa Grb10 Tlr5 Armc7 Rps6ka6 Rbm24 Lacc1
Myb Unc5c Svopl Tmprss4 Pcdh9 Gjb4 Ntm Pds5a Trp53inp1 Abca8b Rbms1 Scml2 Rab3d Myct1 Lrif1 Med13l Ccna1 Socs2 Pou3f2 Megf11 Trmt10a Arl11 Camk2a Calm3 Commd2
Ptgr2 Vps35 Eif4e3 Baz2a Lrp1 C15ORF53 Sirt2 Tusc3 C15ORF61 Coro7 Pus10 Proser1 Siae Rec114 Gal3st3 Orc5 Ccnc Kctd12 Srsf6 Pcdhgb5 Bank1 Supt7l Pde8a Lmo4 Paip1
Foxd1 Fmnl3 ZNF189 Setd7 Trim6 Ttpa Cacnb4 Slc38a2 Prickle2 Gja3 Cilk1 Commd9 Ddx3y Tmem74 Cdk6 Nfia Endou Wnk3 Mylk3 Kcnq5 Pid1 Pakap Pcdhb13 ZNF282 Pcdhga6
Tial1 Celf4 Rere Secisbp2l Sipa1l3 Zbtb38 Zdhhc20 ZNF180 Snx7 Atp2a2 C8ORF37 Trim25 Zfp326 Ptgdr Zbtb41 Hdx Rnf146 Pgrmc1 Rbbp9 Rbmx F8 Ptprb Chrna2 Rab27b Klc1
Zkscan2 Otud6b Shroom4 Usp44 Glod4 Nras Chrna3 Mars2 Cab39 Nnt Zbtb2 Tanc1 Rab6b Fermt2 Scarb2 Cyp1b1 Vcan Cask Jade1 SERPINB4 Stat5a Sorcs1 Smim12 Krt79 Ptpro
Disp2 Plaa Ldlrad2 Prune2 FAM133A Yes1 Nt5e Six1 Arpp19 Ablim1 C17ORF102 Crtap Pgam1 Trim35 Kbtbd8 Egln1 Neto1 ATP5J2-PTCD1 Eif3j1 Syt14 Grik3 Ext1 Pde7b Ppm1h Prmt8
Mcf2l Creb1 Abhd5 Sgpp1 Acvr1c Adi1 Kcnj9 Cipc Fbrsl1 Orc4 Maf Syngr3 Zeb1 Pag1 Pappa Fam91a1 Rab22a Irf2bp2 Fam199x Gusb Foxn1 Aspdh Serbp1 Ppp3r1 Uchl5 Actr10
Tmem62 Pcdhgc5 Dnm1l Zhx1 Vit Zkscan1 Ago4 METTL2A Dstn Usp12 Ropn1 Kctd16 Scn3a Socs4 Slc22a2 Tomm20 Slc2a4 Zscan29 Morc3 Kif2a Prpsap2 Pcdhgc3 PCDH11Y Ak5 Fxr1
Cnot2 Fam167a Gdap1l1 ZNF570 Stx1b Pde3b Gramd1a Usp8 Elac2 Phlpp2 Nup35 Cnst Phf24 Herc2 Sim2 Ankib1 Stat1 Kcnq3 ROPN1B Tnks Mindy2 Usp3 Efnb3 Pcnp Mrps18c
H4c12 Klhl13 Zfand6 Ammecr1 Nxph3 Snca Rora Pcdhga11 Mia3 Lpcat2 Ece2 Ralgapa2 Syt13 Iyd TPD52L3 Gna13 Dync1li2 Ptp4a1 Bcat1 Unc93b1 Gucy1a2 Usp45 Dcaf7 Zdhhc5 Tfb1m
Cnksr2 ZNF483 Fam53c Cx3cr1 Cdc42ep3 Ankrd29 Cdk14 Coa5 Acox1 Lrrc19 Sema3d Wbp2nl Slc24a2 Egfr C8ORF46 Caprin1 Fyn Cnot4 Slc19a2 Mcmdc2 Fstl1 Bambi Ubr3 Fnip1 Ubxn2b
Repin1 Gpd1l Agfg1 Tppp Runx3 Mef2a Plxnc1 Nxph1 Qtrt2 KIAA0586 Nfix Nfkbie Fam177a Adrb1 Gpr137c Nfkbia Slc22a4 Acvrl1 Nr2c2 Mkx Parp8 Itprip Rnf152 Fam216b Slc14a1
Cmtm3 Lhx2 Fbxo3 Dzip3 Pcmtd1 Shisa7 Cntnap4 Psd2 Sox6 Ric3 Mycbp Eif4e Usp46 Scn9a Guca1b B3gnt5 Fam168b Clk4 Vip Sash1 Gabrg1 Clstn3 Smad3 Ccar2 Apbb2
Ano3 Pcdhga12 Tgoln2 Lhfpl3 Adam17 Celsr1 Sox8 Zfp91 Klhl4 Canx Rbms3 Elk4 Tet1 Nat1 Pate1 Oosp2 Mapk9 Rmdn1 Pcdhgb6 Mtor Otub2 Snx27 Map3k2 Cimap3 Nsun4
Naa50 Caskin2 Gabra4 Entpd1 Phf20l1 Sec61a2 Wdfy1 Pcdhga2 Abhd17b Tmem132d Ckap5 Bicd2 Yaf2 Dnajc6 Dnah10 Cyp46a1 Rest Dyrk1a Zfp74 Zfp652 DIRC1 Kcmf1 Sec24a Slc39a8 Osbpl8
Ccnb1 Cd36 Cdc42se2 Tnfsf12 Pla2r1 Bcor Inka2 Naa15 Kcna1 Lurap1 Dph6 Necab1 Cstf2t Erp44 Pter Fzd4 Spast Kif24 Lancl2 Angptl1 Cmtr2 Ogdh Slc5a7 Zfr Gstcd
B4galt4 Npas3 ZNF585A Samd5 Pogk N4bp2l1 Zmym3 Spef2 Rnf170 Actr2 Slc30a6 Phf6 Rimklb Knstrn Pcdhga10 Grin2a Capstert Sp3 Tln2 Prrc1 Pgp Slc17a6 Katnal1 Ccdc85a Kdm5b
Paqr3 Pds5b Sptb Ikzf2 Fbxo38 Dcaf12 Tex2 Grp Pcdhga9 Lztfl1 Vps13c Pcdhgb1 Mesd Tmem185b Prlr Pwwp2a Sox1 Ubr7 Zmym4 Myocd Ncam1 Ca1 C11ORF45 Ppp2r3a Prdm13
Arfip1 Thumpd3 Vma21 Gldn Ubr1 Atp2b1 Cep135 Ascc3 Naaladl2 Plxna4 Atp5pf Arnt Gpank1 Tmem164 Zfp664 Larp1b Adamts2 Ccp110 Pals1 Ccdc186 Itga2 Elk3 Bpnt2 Ppm1n Gfap
Kctd2 Pde6b Trdn Gspt1 Vash2 Fyb1 Septin2 Clec5a Shoc2 Cd86 Tktl1 Uty Nudt10 Gfpt1 Mtmr10 Il17d Lrrc70 Fundc2 Tmem144 Shox2 Ogn Kbtbd12 Def8 Tnf Smad4
Arf6 C15ORF65 Msl2 Jph1 Ppp3r2 Rassf8 Nars2 Apoo Zfand5 Lpp Ftsj1 Gpr179 Ppm1b Dcx Luc7l2 Dmd Ube2j2 Bcl2l2 H3f3b Acrv1 C11ORF86 Cdc73 Cdc50b Bclaf3 Slain1
Trhde Rhod Pcdh19 Acp2 Ano6 Srrm4 Col3a1 Bccip Ccdc127 Bend4 Ppargc1a Exph5 Nt5c2 Fchsd2 Txnl4a Cald1 Dapp1 Spry3 Wtap Acsl1 Hipk2 Fcrl1 Rad51 Mitf Lrrc4
Usp14 Armc1 Lepr Crhr1 Gins4 Stambp Slc33a1 Sh3bp2 Sema3a Mafb Rhog ZNF585B Nhlrc3 Calcrl Bag4 Marchf1 Pcdhga5 Hunk Gpm6a Cd8a Nkd1 Tcf7 Fam169a Trim34a Haus2
Galk2 Kcnd2 Sh3pxd2b Rab3b Slc26a1 Appbp2 Atp6v1g2 Crisp1 Traf4 Lrrc8b Pten Gpatch11 Sdr16c5 Crebbp Themis Pcdhga7 Adtrp Ubqln1 Septin8 Prxl2c ZNF644 Ankrd11 Usp28 Epn2 Slc17a4
Pmpcb Pggt1b Maml3 Slc2a3 Sh2b3 Ptprn2 Sntn Pkhd1 Lonp2 Poli Hspb6 Ndc1 Rad51b Zscan12 Senp6 Parp16 Ubl4a Stn1 Wnt3 Slain2 C2ORF69 Lin28b Mex3c Pcdh18 Mtm1
Agps Gnl1 Hnrnpa2b1 St18 Zfp451 Fstl4 Samd12 Cmc4 Krr1 Mstn ZNF25 Pea15a MTRNR2L1 Slc6a8 Sphkap Hmgb2 U2surp Tmem200b Adra2c Spry2 Ccnyl1 Mims2 Cers2 Bmpr1b Prrx1
Sh3tc2 Pnma8a Ermp1 Fam217b Klhl24 Arhgap36 Psd3 Tdrkh Wdr26 Rufy4 Slc2a13 Cd84 Vgll3 Pla2g12a Ash2l Stam Aldh6a1 Tmem64 Iqsec3 Cdkl2 Cand1 Rgs13 Zfp704 Spon2 Fgd2
Etf1 Ube2g1 Dhrs9 Pcdhga4 Pot1a Thsd4 Hsbp1 Hsdl2 Hoxd9 Paqr8 Tmem215 Xpr1 Hspa12a Gpr12 Naa38 Hbs1l Zswim1 Natd1 Klhl31 Qki Mllt1 Ptprm Nrbp2 Serpind1 Gata4
Lrrc28 Moap1 St8sia4 Birc6 Cnn3 Amotl1 Bmp3 Esr1 Pnma2 ZFY Rarb Unc13b Lgalsl G6pc1 Gcnt1 Amer1 Cd59a Tradd C6ORF222 CYHR1 Fam222a Rassf6 Gabra5 Rai1 Gpr26
Aldh1a2 METTL2B Haus5 Tshz2 Tmed5 Txndc17 Kat2b Entpd6 Ppara Tex22 Eif2ak3 Cacybp Mysm1 Brwd3 Fam13c Neto2 Slc39a9 Siah3 Mpc1 Psmd5 Insr Ift54 THAP9 Vamp4 Nmt1
Hoxc5 Mpv17 Ski SLC2A14 Bmpr2 Zeb2 Synrg Spdya Ak2 Esrrg Lrrc58 Zc4h2 H4c11 Galp Fbxo30 Fbxl16 Epha6 Dcaf12l1 Mid2 Rnf139 Ric8a Wt1 Sash3 Zkscan7 TRIM6-TRIM34
Clec12b Synpo2 Slc16a1 Klhdc10 Tspyl4 Sft2d3 Akap13 Golgb1 Mdfic Rcsd1 Rtkn2 Pax7 Nab1 Lrrn1 Grin3a Ttc14 Smg1 Csmd1 Gprc5a Plcxd3 Clcn6 Col6a6 Chic1 Shc3 Vkorc1l1
Lsm14a Cyfip1 Vwa3a Prkaa2 Tmbim1 Brca2 Stk16 Zc3h14 Bnc2 Dnah5 Zxda Ptgs1 Mthfr Akap6 Ahnak2 Nln Chm Ttbk1 Fasl Prrg1 Zc3h12b Tshr Ppp1r2 Zdhhc21 Sh3glb1
Srsf10 Uri1 Sub1 Atg2b Flg2 Zfp14 Fut9 Tmem220 Mmaa Naip1 Nipal4 Ints6 Tulp4 Abhd13 Antxr2 Ndrg4 Cers5 Capn7 Adipor2 Iapp Cep44 Ormdl1 Nudt12 Gprin3 Tra2b
Aldoa Jdp2 Hps1 Col17a1 Hecw2 Txndc15 Dynlt3 Prtg Ywhaz Adamts5 Zhx3 Krtap19-3 Gnptab CXORF21 Lrit3 Wrn Ppia Auts2 Trim44 Nr3c2 Nrxn1 Spred1 Tmem165 Lce1m Sh3bp5
Cdc14b Srsf1 Fli1 Arrdc3 Nkrf Tpm4 Aloxe3 Ptar1 Tlr7 Zfx Snap25 Myef2 Hnrnpul2 Oxgr1 Stx17 Ncdn Gripap1 Nebl Ccm2l Sorbs2 Slc16a14 Cog5 Arid1b Card9 Il18r1
Alg9 Dusp4 Rftn2 Serp1 Cert1 Kansl1l Igf1 Mecom Pcdhgc4 Cox15
